Transcription factor: NFAT5 (nuclear factor of activated T cells 5)
Species: Homo sapiens
Database: ChEA3 tissue library, breast
Content: genes co-expressed with the factor in samples of this tissue

Co-expressed genes (300):
SMG1 INO80D KMT2A ASH1L UBN2 RBM33 PHC3 UBR4 USP34 NIPBL HIVEP1 RAB11FIP1P1 USF3 LPP HERC1 ATF7IP RP11-274B21.1 KANSL1 LYST XRN1 RICTOR OGT ARID1B NR2C2 MACF1
UTRN VPS13C BLTP1 CREBBP SMG1P1 DGKH VPS13D SPEN SMG1P3 ANKRD17 KMT2D WDFY3 NF1 SMARCA2 TAF1 SYNE2 EP300 ZNF292 CHD9 KMT2E MKLN1 N4BP2L2 RGPD6 PRRC2C LATS1
BMS1P1 AKAP13 SOS1 DDX17 AAK1 SETD2 PRDM2 BIRC6 TSC1 CHD2 RREB1 HELZ NPIPB4 JMJD1C VPS13B DMTF1 YLPM1 RNF213 PIKFYVE AP000769.1 PRR14L MARF1 ITSN2 ZNF407 HECTD4
MGA KMT2C PPP1R12B ABI2 ZNF460 ALMS1 ELK4 DYRK1A ATM MYSM1 TAOK1 LRIG2 MDN1 MDM4 MRTFB NCOR1 AGO3 ZNF507 ZNF621 MBD5 SPDYE16 ITPR2 ZKSCAN8 HDAC4 MAML2
BMPR2 HUWE1 USP24 WDR7 SFT2D2 CPLANE1 BRD10 SHPRH ARHGAP21 TET2 NCOA1 ZNF264 MON2 TULP4 CLIP1 ATXN1 EIF2AK2 CEP350 MPDZ SZT2 SRCAP ATXN2 LRRC37A2 RP11-1023L17.1 REV3L
MTRNR2L6 FOXJ3 COX5BP3 SMG1P4 VPS13A PTAR1 NUP214 BICRAL ANKHD1 FNDC3B ASXL2 AKAP11 AFF1 KDM6A CFLAR PSMD10P1 GPATCH2L POGZ NOTCH2NLA KDM4C ZBTB37 POU2F1 SCAF11 PHACTR4 MAP3K2
AFF4 RAPGEF2 SPG11 AGO2 WNK1 AC092881.1 TNRC6A SMCHD1 CEP192 PUM1 NHLRC2 EP400 NFIB SPDYE5 SRRM2 DIP2C-AS1 PDPR DMXL1 LRP6 SETD5 ERC1 OTUD4 NOL4L MTRNR2L8 REL
SMC5 BMS1P2 PFN1P2 RP5-916O11.3 RP11-95J11.1 SETX TNKS PATJ PHF21A CREB1 GATAD2B ZNF33A TRRAP AGO1 TRIO NPHP3 LRRC37A4P KLHL24 TAS2R13 PHIP FNIP1 WASH5P ZNF160 MEF2A PARP14
ATF7 FRYL MPV17L ETV6 MYO9A HIVEP2 ZNF521 RFX3 DICER1 PHF3 DOCK8 GPATCH8 SSH2 BAZ2B ZFX HSPE1P28 PCDHGB3 MLLT10 TIGD1 TNRC6B TAS2R18P ZEB2 CREBRF DIP2A THADA
KIF1B ZBTB20 RP11-504P24.3 DDX3P1 RESF1 BTAF1 SETBP1 CLMN SPDYE1 AGO4 PCDHGB9P ZFHX4 RIC1 RAPH1 MTRNR2L10 ZKSCAN1 BRWD3 HOOK3 ZNF451 CCNT2 SCAF4 AFDN MBNL2 MED12 ATXN7L1
ATRX NCKAP5 ZNF462 HERC2 ARID2 SLMAP PDXDC2P EPS15 ZNF644 PDPK2P AC104058.1 PPP2R3A RASAL2 PDHA1P1 SESTD1 DENND4A TMEM14EP PTBP2 SECISBP2L ATG2B CPEB4 DST OMG TET1 ATAD2B
CNOT1 SNTB2 RP11-453N18.1 RP11-829H16.5 NCOA6 ATXN7 SHANK2 RFX7 SNX29 ZNF808 CNOT4 KIAA1217 MRPL57P8 HP1BP3 RP11-680L20.1 LIMD1 POLR1HASP HEATR5B DOCK5 ZCCHC14 ZNF518A DOP1A BPTF RASA2 TCF7L2
